Gene list: Ascites
Species: Homo sapiens
Database: Enrichr library Jensen TISSUES
Set type: genes or proteins expressed in a tissue or cell type
Resource: http://tissues.jensenlab.org/

Genes (883):
NFE2L2, ERH, ATP6V0B, VCL, PPIB, RPL24, DDX41, NXF1, RPL13, JUNB, GNB2, SHISA5, SPATS2L, UQCRC1, PDHX, PSAT1, GOT2, UBE2D3, AP1M1, RTN3, BZW1, RPL30, HMGB1, DDX54, CSRP1,
THOC7, FTL, MAT2A, NQO1, CEBPB, NBL1, UBC, FDFT1, INTS11, TOP2A, CHCHD2, HMGA1, CALM1, SNRPC, UQCRC2, RPL7, TBL3, YWHAZ, PLK1, PRKCSH, TEDC1, ACTR3B, WDR13, BZW2, PSMA2,
IMPDH2, CAPZA2, HNRNPUL1, ST6GALNAC1, MORF4L1, AHCY, GPX2, HLA-B, LDHA, CSNK1A1, SLC35A2, DDX5, IFITM3, ACTR3, SYNGR2, ENTPD6, SERBP1, HS3ST1, APP, SMARCA4, HDDC2, VPS35, CAP1, PDIA6, CCT5,
RPL18, LGALS4, RAB35, GTSE1, ITGB8, RAB1A, GNAI3, SERF2, CDK5RAP1, NUPR1, PTCD3, SDF4, ARPC5, PLK2, MBOAT1, GTF3C5, RARS1, RPS7, WNT7B, ASL, NAT10, ESRRA, CTSB, EPRS1, MCM7,
SHMT2, TYK2, UBL4A, P3H4, FARSA, HMGB2, FAM182B, ESRP1, SYTL1, BYSL, NOP56, MRPS11, DYNLL1, LLGL1, PPIA, CHPF2, PDHB, RPL41, EIF3CL, TM4SF1, ODC1, EIF4EBP1, CLDN4, CDC42, PIP4K2B,
RRM2, LRPPRC, MRPS35, GDF15, LITAF, TPX2, OAZ1, NPHP4, RALY, PKM, SARNP, PSMC3, MRPL28, TP53TG3B, CNP, APH1A, PRMT5, RACK1, GBA1, TRAM1, NHERF2, CCNDBP1, DPH2, XRCC6, RAB7A,
CDC42EP1, PPIF, SNRNP70, SNRPD2, CFL1, CIAPIN1, MYL12A, CALM2, MICU1, PGK1, STRAP, ATP5PB, ARHGDIA, RNF10, HMGN1, EIF4A1, RPN2, RPS10, PDAP1, POLD2, ZCCHC17, HMG20B, TMBIM1, RPS5, SCD,
MCRIP2, TXNRD1, RPL12, SREBF1, LGMN, NUCLEOLIN, UQCRH, ENSA, VSIG2, PSMA7, MRPL20, METTL13, PRMT1, FLNA, LSR, RTN4, EEF1D, LMNA, PSMA6, RAF1, COPB2, RPS14, RAD21, ITGB1, AGR2,
TRPC4AP, MED20, TIMP1, BCAR1, TARS1, QSOX1, METTL3, RNASEH2C, PRDX3, DDX39B, RPL13A, POLR3K, NFKB1, RPL38, CLIC1, SLC6A8, RPL29, KCNN4, EFTUD2, PGC, PCLAF, SGK1, RPL35A, IPO5, CINP,
PCCB, SRGN, ANKRD11, ABHD14B, APEH, MRPS27, ASMTL, AURKAIP1, EDEM2, NELFCD, PAICS, LTO1, CENPO, OXA1L, PRKCA, HNRNPC, EIF3D, RAC1, GUK1, PSMD13, PHB2, MATR3, SLC38A2, CSE1L, CNDP2,
SERPINB1, S100A6, CCT3, RPS3, MDH2, NT5DC2, SERP1, KPNB1, EEF1A1, CEACAM5, STK26, HSP90AA1, ZC3H15, PFKM, DDX3X, GANAB, RPL21, HNRNPU, RBMX, NAPA, RPS27A, RPL17-C18orf32, EIF3L, GRHPR, PSMB10,
REG4, ARF1, RPS20, FBN1, ANXA8L1, CCNB1, NASP, GNL1, FUCA2, DAZAP2, TRAP1, CHD8, RCC2, STIP1, CSNK1G2, ACADVL, EIF2AK4, C12orf43, LAPTM4B, ATIC, LAPTM4A, PRDX6, NOP53, HLA-C, SNHG32,
G3BP1, MET, MTMR2, PSMB7, HSP90B1, LTAP1, HK1, TPT1, RCC1, PCBP1, TLE1, SSBP4, MCM3, TST, SRSF3, IST1, LY6E, RPLP0, RPL9, PTTG1IP, PDIA3, EIF3F, APLP2, SLC39A1, PIGT,
PCBP2, TARDBP, PRSS8, USP1, NET1, DDIT4, RPL4, ALDH3A2, PPA1, GNL3, WASF2, EIF3I, DDX27, RPL37, TPD52L2, CTNNA1, STOML2, SNRPB, PTGES2, EZR, PPP1R16A, NHERF1, BTF3, B3GAT3, TAF8,
CNBP, PRDX1, FBXW4, PCNA, ACAA1, ANXA1, H3-3B, LTBR, RPL26, CUL1, EIF4A2, PARK7, BRD2, MAFK, H2AX, STT3B, MTA1, CDKN1A, CKS1B, CCT7, JPT1, TPI1, RAB5C, PSMD7, CCT2,
HGH1, RPS4X, COX4I1, CDX1, YARS1, AKAP8L, MAP2K3, TUBB4A, PEA15, ARHGAP12, TRIB3, ARPC1A, CLN3, PSMC2, RPS9, RPL19, C22orf39, HNRNPH1, DGKZ, NIPSNAP1, MARCKSL1, RUVBL1, RPL23A, CPA4, CD74,
YBX1, ANAPC5, PRKAR1B, CDC37, OS9, SOD1, MELTF, ARPC3, YEATS2, MARS1, H3-3A, IGFBP3, GNAS, RNH1, CAPNS1, PITRM1, EBNA1BP2, ATP11A, PSAP, AGBL5, RPS25, MED15, ELF3, TKT, EIF4G2,
KRT19, PPM1G, EIF4A3, GPX1, GLO1, NGDN, TAX1BP1, USP9X, NSMF, CCDC85C, SND1, RPS29, EXOSC10, ABCF2, RPS17, AKT1, B4GALT2, RPS3A, DIPK1A, MYCBP, VAT1, TFRC, HMBS, DCTN2, SLC1A5,
PLA2G15, SURF4, NELFB, MYO1E, RPLP1, RPL3, TCF3, ASNS, DDX39A, SZRD1, CRY2, RPN1, PYCR1, RFPL4A, MEPCE, DHCR7, ERCC3, EWSR1, TUBA1B, ERGIC3, HMGCL, FAU, DUS1L, NARS1, ARPC2,
ADH5, EIF4E, RHOA, RPS23, GHITM, SARS1, UPF1, OR10A5, C14orf119, ZNF207, HNRNPK, HSPB1, DBI, CD44, RPS16, CYP2S1, GUSB, DAP, AGRN, YWHAB, MUC5B, ALDH2, URB1, CELF1, RPL7A,
TNFRSF6B, SERPINB6, UBR4, FUS, FGFR2, DENND3, PPT1, GALNT5, HSPA5, MICAL3, INO80C, ALDH3A1, EPS8L3, XPNPEP1, RNF114, CNOT1, NONO, CPSF6, DNAJB1, EIF1AX, ANXA2, TUFM, PRRC2A, HNRNPF, COTL1,
LONP1, JUN, CCND1, PGAM1, VCP, RPLP2, RAB2A, CTSE, FLOT2, NOC2L, PTBP1, RPL5, EFNB1, PPP2CA, RPS2, ACTG1, DDOST, LRRC59, GDI2, ECM1, PTGES3, MIF, PHB1, RAD23A, ARMC7,
APIP, ADAM15, CYC1, GSN, ZDHHC12, METRN, PFN1, NPAS2, PTMA, RBM14, MYL6, EIF2S2, IARS1, RNF126, MBOAT7, TCP1, HLA-A, MTHFD1, TSPAN8, UBA1, APEX1, SLC7A5, TUT1, S100A11, H2AZ1,
CCDC88C, RPL31, TMEM106C, CIB1, OTUB1, SEPTIN2, HLA-DRA, RPS15A, NOP16, BAG6, CHI3L2, PHGDH, NOB1, MCM5, FTH1, PREB, TXNDC5, FCGBP, ASPH, PSMD2, UNC93B1, NACA, PCK1, BACE2, SSRP1,
GSTP1, NFKBIA, ITPK1, CSDE1, GORASP2, CTSA, KARS1, COPE, RPL22, SLC16A5, SQSTM1, STXBP1, RGS14, ID1, RPL27A, GSS, RPL23, CEACAM6, NRBP1, EEF1B2, PLCD3, TXNIP, SET, RSL1D1, RPS11,
CLTC, SLC25A22, RPL11, PLOD3, FXYD3, APMAP, SNU13, DLD, PSMD1, RPSA, AGPAT2, CD99, NDUFV1, MLPH, ANXA11, NUP85, TALDO1, PAQR3, CCT4, SLC25A6, TPM3, HSPA9, HDLBP, RPL27, CD9,
PNRC2, PSMB6, HDAC1, SAT1, SLC25A1, NCLN, PIP4P1, TMPRSS4, EIF4G1, NPM1, UBB, GMPR, GAPDH, YWHAE, TOMM20, INO80E, PCK2, TSPO, KCNH2, SNX17, PRKCD, XRCC5, CDC20, C1QL3, PSMB8,
TCF25, TFB1M, DUSP6, S100A4, GLB1, NUCB1, PES1, RPL10, IDH3B, TP53I11, MYEOV, KEAP1, NUCKS1, HEXA, COASY, KPNA2, TMED2, FUT3, RAB11FIP1, SLC31A1, HSPD1, PDCD4, TOMM34, TMBIM6, TM2D2,
IL32, IK, PFDN2, LGALS3BP, AK2, CS, TLE5, RPL15, CDIPT, SERPINH1, SH3GLB2, HLA-DQA1, PACSIN2, CCT8, TRIP6, GPI, B2M, EPCAM, ACTB, MMADHC, RRM1, RPS6, CCT6A, CCNC, KRT18,
PRXL2B, SLC2A1, POM121, RPS15, PSMB4, CLNS1A, MRPL41, TMSB10, WARS1, PMPCB, LRRC75A, FASTK, RBM6, PTPA, PABPC1, SRPRB, PUF60, SLC25A3, P4HB, HNRNPA2B1, COX6A1, RPL14, CALR, SLC3A2, ARL6IP1,
ABT1, ACSL1, PNP, IL15RA, DNAJB6, DDX24, GADD45B, PGD, HMGN2, RPS13, ATP5F1A, CCNB1IP1, SMPDL3A, HSP90AB1, FKBP4, CAPZA1, TRIM28, KRT8, RABAC1, COXFA4, RPL18A, ARF4, SDHA, MTHFD2, SCNN1A,
MTPN, EIF3C, EIF4B, SEC61A1, ATP5F1B, C1QBP, BSG, EIF1, IMMT, QARS, AKR1C1, GOLM1, SRSF2, THOC5, LASP1, USP21, ELAC2, ERP29, RPL10A, SPINT2, RPL6, DUSP4, CTNND1, ATF4, MKNK2,
RANBP3, EIF6, CHCHD6, FBXW5, RBM3, RPS8, ST6GALNAC4, LYZ, OAZ3, LAMA5, ANP32A, SH3BGRL3, IKBKG, GDI1, TMSB4X, CIZ1, NDUFB8, POLM, C19orf48P, LRATD2, SLC71A3P, RNPS1, LDHB, ERN2, TRIM16,
LRP3, GARS1, NSF, SSR4, MTCH1, ENO1, PSMD4, CTSD, TUBA1C, RPL8, BTBD2, BUD31, HSPA8, TFG, RPL32, NAE1, GRN, MYBL2, NCOA1, HNRNPA1, GPRC5C, SHKBP1, HNRNPM, ALDOA, ILF2,
ADNP, GGA1, KPNA6, CD151, YIF1A, UBE2V1, SUMO3, TSPAN13, MAGOH, PPP2R1A, AP2M1, PMPCA, NUP93, LAS1L, SLC25A39, QTRT1, ATP1A1, ACOT13, EIF2B5, NAP1L1, TMEM69, CNPY2, RPL37A, ARFGAP1, TIMM44,
IER5L, RPS24, FBL, TOMM6, MID1IP1, CALU, TSG101, RPS12
